# Monoamine Transport

Organism: Homo sapiens
Source: miEAA, miRPathDB WikiPathways mature

microRNAs (2):
- hsa-miR-106a-5p
- hsa-miR-24-3p
